Organism: Homo sapiens
Source: miEAA, miRTarBase mature

microRNAs (63):
- hsa-miR-6878-5p
- hsa-miR-3141
- hsa-miR-1293
- hsa-miR-544a
- hsa-miR-191-5p
- hsa-miR-3126-5p
- hsa-miR-2467-3p
- hsa-miR-6511a-5p
- hsa-miR-1908-5p
- hsa-miR-6797-5p
- hsa-miR-874-5p
- hsa-miR-6770-5p
- hsa-miR-6788-5p
- hsa-miR-605-3p
- hsa-miR-4671-5p
- hsa-miR-615-3p
- hsa-miR-323a-5p
- hsa-miR-744-5p
- hsa-miR-6787-5p
- hsa-miR-3960
- hsa-miR-6847-5p
- hsa-miR-4483
- hsa-miR-6827-5p
- hsa-miR-93-3p
- hsa-miR-2861
- hsa-let-7f-5p
- hsa-miR-6842-5p
- hsa-miR-4651
- hsa-miR-4787-5p
- hsa-miR-3192-5p
- hsa-miR-221-3p
- hsa-miR-93-5p
- hsa-miR-6778-3p
- hsa-miR-1827
- hsa-miR-186-5p
- hsa-miR-663a
- hsa-miR-1249-5p
- hsa-miR-608
- hsa-miR-661
- hsa-miR-6875-5p
- hsa-miR-6880-5p
- hsa-miR-4467
- hsa-miR-4779
- hsa-miR-30c-2-3p
- hsa-let-7b-5p
- hsa-miR-296-5p
- hsa-miR-2114-3p
- hsa-miR-6752-5p
- hsa-miR-1910-3p
- hsa-miR-150-5p
- hsa-miR-7110-5p
- hsa-miR-6077
- hsa-miR-6843-3p
- hsa-miR-8072
- hsa-miR-31-5p
- hsa-miR-6731-5p
- hsa-miR-6823-3p
- hsa-miR-766-5p
- hsa-miR-4705
- hsa-miR-8085
- hsa-miR-30c-1-3p
- hsa-miR-6848-3p
- hsa-miR-101-3p

microRNA set: MTSS1L
